increased histone H2A phosphorylation at telomere during meiosis I
Schizosaccharomyces pombe, PomBase single-locus phenotype annotations

A cellular process phenotype in which histone H2A phosphorylation occurs to a greater extent than normal in telomeric regions during the first meiotic nuclear division. All histone H2A phosphorylation may be affected, or phosphorylation of specific sites on histone H2A may be increased.

Identifier: FYPO:0006461
Synonyms: increased histone H2A phosphorylation at telomere during first meiotic nuclear division; increased telomeric histone H2A phosphorylation during meiosis I
Parent terms: is a increased protein phosphorylation during meiosis I; is a abnormal protein modification during meiotic cell cycle

Genes whose perturbation gives this phenotype (1):
- bub1 (protein kinase Bub1): bub1-deltaN (partial_amino_acid_deletion, Not assayed or wild type, Chromatin immunoprecipitation experiment) PMID:19965387
